Organism: Homo sapiens
Source: GTRD 20.06 (part 5 of 9)
Method: at least one ChIP-seq meta-cluster of the factor in the promoter, -1000 to +100 bp from the transcription start site

Bound genes, continued:
ENSG00000278922, ENSG00000278928, ENSG00000278934, ENSG00000278952, ENSG00000278966, ENSG00000278977, ENSG00000278982, ENSG00000278986, ENSG00000278993, ENSG00000278997, ENSG00000278998, ENSG00000278999, ENSG00000279014, ENSG00000279022, ENSG00000279029, ENSG00000279035, ENSG00000279036, ENSG00000279040, ENSG00000279048, ENSG00000279063, ENSG00000279066, ENSG00000279068, ENSG00000279069, ENSG00000279075, ENSG00000279086,
ENSG00000279107, ENSG00000279114, ENSG00000279119, ENSG00000279122, ENSG00000279123, ENSG00000279125, ENSG00000279135, ENSG00000279136, ENSG00000279140, ENSG00000279146, ENSG00000279152, ENSG00000279155, ENSG00000279156, ENSG00000279161, ENSG00000279164, ENSG00000279166, ENSG00000279173, ENSG00000279174, ENSG00000279183, ENSG00000279196, ENSG00000279198, ENSG00000279204, ENSG00000279205, ENSG00000279212, ENSG00000279222,
ENSG00000279227, ENSG00000279229, ENSG00000279243, ENSG00000279253, ENSG00000279255, ENSG00000279257, ENSG00000279259, ENSG00000279271, ENSG00000279273, ENSG00000279283, ENSG00000279296, ENSG00000279300, ENSG00000279304, ENSG00000279306, ENSG00000279315, ENSG00000279320, ENSG00000279322, ENSG00000279329, ENSG00000279340, ENSG00000279344, ENSG00000279346, ENSG00000279362, ENSG00000279363, ENSG00000279366, ENSG00000279368,
ENSG00000279369, ENSG00000279370, ENSG00000279391, ENSG00000279393, ENSG00000279394, ENSG00000279407, ENSG00000279409, ENSG00000279410, ENSG00000279422, ENSG00000279430, ENSG00000279446, ENSG00000279450, ENSG00000279454, ENSG00000279455, ENSG00000279465, ENSG00000279472, ENSG00000279479, ENSG00000279491, ENSG00000279498, ENSG00000279504, ENSG00000279513, ENSG00000279520, ENSG00000279530, ENSG00000279531, ENSG00000279539,
ENSG00000279551, ENSG00000279565, ENSG00000279567, ENSG00000279576, ENSG00000279581, ENSG00000279584, ENSG00000279588, ENSG00000279590, ENSG00000279601, ENSG00000279602, ENSG00000279605, ENSG00000279609, ENSG00000279613, ENSG00000279617, ENSG00000279629, ENSG00000279631, ENSG00000279641, ENSG00000279642, ENSG00000279663, ENSG00000279670, ENSG00000279673, ENSG00000279689, ENSG00000279691, ENSG00000279692, ENSG00000279696,
ENSG00000279698, ENSG00000279708, ENSG00000279711, ENSG00000279719, ENSG00000279732, ENSG00000279742, ENSG00000279744, ENSG00000279747, ENSG00000279753, ENSG00000279766, ENSG00000279774, ENSG00000279777, ENSG00000279778, ENSG00000279790, ENSG00000279791, ENSG00000279793, ENSG00000279796, ENSG00000279799, ENSG00000279806, ENSG00000279809, ENSG00000279815, ENSG00000279821, ENSG00000279824, ENSG00000279827, ENSG00000279835,
ENSG00000279838, ENSG00000279840, ENSG00000279858, ENSG00000279859, ENSG00000279865, ENSG00000279875, ENSG00000279877, ENSG00000279878, ENSG00000279879, ENSG00000279884, ENSG00000279886, ENSG00000279901, ENSG00000279907, ENSG00000279908, ENSG00000279919, ENSG00000279930, ENSG00000279939, ENSG00000279945, ENSG00000279977, ENSG00000279979, ENSG00000279983, ENSG00000279988, ENSG00000279993, ENSG00000280002, ENSG00000280022,
ENSG00000280032, ENSG00000280035, ENSG00000280040, ENSG00000280042, ENSG00000280046, ENSG00000280048, ENSG00000280050, ENSG00000280053, ENSG00000280068, ENSG00000280125, ENSG00000280129, ENSG00000280132, ENSG00000280136, ENSG00000280151, ENSG00000280152, ENSG00000280153, ENSG00000280154, ENSG00000280157, ENSG00000280158, ENSG00000280160, ENSG00000280161, ENSG00000280163, ENSG00000280166, ENSG00000280167, ENSG00000280177,
ENSG00000280186, ENSG00000280187, ENSG00000280194, ENSG00000280202, ENSG00000280211, ENSG00000280212, ENSG00000280217, ENSG00000280232, ENSG00000280233, ENSG00000280239, ENSG00000280265, ENSG00000280268, ENSG00000280277, ENSG00000280283, ENSG00000280295, ENSG00000280302, ENSG00000280303, ENSG00000280304, ENSG00000280320, ENSG00000280326, ENSG00000280331, ENSG00000280333, ENSG00000280351, ENSG00000280354, ENSG00000280357,
ENSG00000280359, ENSG00000280360, ENSG00000280362, ENSG00000280367, ENSG00000280369, ENSG00000280379, ENSG00000280400, ENSG00000280401, ENSG00000280407, ENSG00000280417, ENSG00000280420, ENSG00000280426, ENSG00000280429, ENSG00000280439, ENSG00000280440, ENSG00000280453, ENSG00000280530, ENSG00000280537, ENSG00000280544, ENSG00000280560, ENSG00000280571, ENSG00000280607, ENSG00000280671, ENSG00000280717, ENSG00000280734,
ENSG00000280778, ENSG00000280852, ENSG00000280890, ENSG00000280893, ENSG00000280916, ENSG00000280987, ENSG00000281010, ENSG00000281126, ENSG00000281162, ENSG00000281311, ENSG00000281325, ENSG00000281348, ENSG00000281501, ENSG00000281566, ENSG00000281620, ENSG00000281655, ENSG00000281656, ENSG00000281721, ENSG00000281808, ENSG00000281937, ENSG00000281938, ENSG00000281941, ENSG00000282097, ENSG00000282111, ENSG00000282199,
ENSG00000282278, ENSG00000282358, ENSG00000282413, ENSG00000282501, ENSG00000282527, ENSG00000282668, ENSG00000282682, ENSG00000282827, ENSG00000282836, ENSG00000282840, ENSG00000282870, ENSG00000282886, ENSG00000282907, ENSG00000282988, ENSG00000282995, ENSG00000282996, ENSG00000283000, ENSG00000283010, ENSG00000283023, ENSG00000283057, ENSG00000283142, ENSG00000283143, ENSG00000283151, ENSG00000283162, ENSG00000283179,
ENSG00000283186, ENSG00000283189, ENSG00000283198, ENSG00000283208, ENSG00000283224, ENSG00000283233, ENSG00000283234, ENSG00000283245, ENSG00000283263, ENSG00000283266, ENSG00000283294, ENSG00000283299, ENSG00000283321, ENSG00000283332, ENSG00000283342, ENSG00000283352, ENSG00000283411, ENSG00000283430, ENSG00000283445, ENSG00000283451, ENSG00000283511, ENSG00000283515, ENSG00000283525, ENSG00000283528, ENSG00000283529,
ENSG00000283549, ENSG00000283563, ENSG00000283580, ENSG00000283590, ENSG00000283619, ENSG00000283623, ENSG00000283627, ENSG00000283635, ENSG00000283669, ENTHD1, ENTPD1, ENTPD1-AS1, ENTPD2, ENTPD3-AS1, ENTPD4, ENTPD5, ENTPD6, ENTPD7, ENTPD8, ENTR1, ENTREP2, ENTREP3, ENY2, EOGT, EOLA1,
EOLA1-DT, EOLA2, EOLA2-DT, EOMES, EP300, EP300-AS1, EP400, EP400P1, EPAS1, EPB41, EPB41L1, EPB41L2, EPB41L3, EPB41L4A, EPB41L4A-DT, EPB41L4B, EPB41L5, EPC1, EPC1-AS1, EPC2, EPCAM, EPCIP-AS1, EPDR1, EPG5, EPGN,
EPHA1, EPHA10, EPHA2, EPHA3, EPHA4, EPHA5, EPHA5-AS1, EPHA6, EPHB1, EPHB3, EPHB4, EPHB6, EPHX1, EPHX2, EPHX3, EPHX4, EPIC1, EPIST, EPM2A, EPM2A-DT, EPM2AIP1, EPN1, EPN2, EPO, EPOR,
EPPIN, EPPK1, EPRS1, EPS15, EPS15-AS1, EPS15L1, EPS8, EPS8L1, EPS8L2, EPSTI1, EQTN, ERAL1, ERAP1, ERAP2, ERBB2, ERBB3, ERBB4, ERBIN, ERC1, ERC2, ERCC1, ERCC2, ERCC3, ERCC4, ERCC5,
ERCC6, ERCC6L, ERCC6L2, ERCC6L2-AS1, ERCC8, EREG, ERF, ERFE, ERFL, ERG, ERG28, ERGIC1, ERGIC2, ERGIC3, ERH, ERI1, ERI2, ERI3, ERICH1, ERICH6, ERICH6-AS1, ERICH6B, ERLEC1, ERLIN1, ERLIN2,
ERLNC1, ERMAP, ERMARD, ERMN, ERMP1, ERN1, ERO1A, ERO1B, ERP29, ERP44, ERRFI1, ERV3-1, ERVH48-1, ERVK3-1, ESAM, ESAM-AS1, ESCO1, ESCO2, ESD, ESF1, ESPL1, ESPN, ESPNL, ESR1, ESR2,
ESRP1, ESRP2, ESRRA, ESRRG, ESS2, ESYT1, ESYT2, ESYT3, ETAA1, ETF1, ETFA, ETFB, ETFBKMT, ETFDH, ETFRF1, ETHE1, ETNK1, ETNK1-DT, ETNK2, ETNPPL, ETS1, ETS2, ETV1, ETV2, ETV3,
ETV4, ETV5, ETV6, EVA1A, EVA1A-AS, EVA1B, EVA1C, EVC, EVC2, EVI2A, EVI2B, EVI5, EVI5L, EVL, EVPL, EVPLL, EVX1, EVX1-AS, EVX2, EWSAT1, EWSR1, EXD1, EXD2, EXD3, EXO1,
EXO5, EXOC1, EXOC2, EXOC3, EXOC3L1, EXOC3L2, EXOC3L4, EXOC4, EXOC5, EXOC6, EXOC7, EXOC8, EXOG, EXOSC1, EXOSC10, EXOSC2, EXOSC3, EXOSC4, EXOSC5, EXOSC6, EXOSC7, EXOSC8, EXOSC9, EXPH5, EXT1,
EXT2, EXTL1, EXTL2, EXTL3, EXTL3-AS1, EYA1, EYA2, EYA3, EYA4, EYS, EZH1, EZH2, EZR, EZR-AS1, F11, F11-AS1, F11R, F12, F13A1, F13B, F2, F2R, F2RL1, F2RL2, F2RL3,
F3, F5, F7, F8, FA2H, FAABTP, FAAH, FAAH2, FAAP100, FAAP20, FAAP24, FABP1, FABP3, FABP5, FABP5P3, FABP5P5, FABP6, FADS1, FADS2, FADS3, FAF1, FAF2, FAH, FAHD1, FAHD2A,
FAHD2B, FAIM, FAIM2, FALEC, FAM107A, FAM107B, FAM110A, FAM110B, FAM110C, FAM111A, FAM111A-DT, FAM114A1, FAM114A2, FAM117A, FAM117B, FAM120A, FAM120AOS, FAM120B, FAM120C, FAM124A, FAM131A, FAM131B-AS2, FAM131C, FAM133A, FAM133B,
FAM133GP, FAM135A, FAM135B, FAM13A, FAM13B, FAM13C, FAM149B1, FAM149DP, FAM151B, FAM151B-DT, FAM156A, FAM157A, FAM157D, FAM161A, FAM161B, FAM162A, FAM163A, FAM167A, FAM167B, FAM168A, FAM168B, FAM169A, FAM169BP, FAM171A1, FAM171A2,
FAM171B, FAM174A, FAM174A-DT, FAM174B, FAM174C, FAM177B, FAM178B, FAM181B, FAM184A, FAM184B, FAM185A, FAM186A, FAM187A, FAM193A, FAM193B, FAM199X, FAM204A, FAM209A, FAM20A, FAM20B, FAM20C, FAM216A, FAM217B, FAM219A, FAM219B,
FAM21EP, FAM220A, FAM221A, FAM221B, FAM222A, FAM222B, FAM225A, FAM225B, FAM227A, FAM227B, FAM228A, FAM228B, FAM229A, FAM229B, FAM234A, FAM234B, FAM237B, FAM241A, FAM241B, FAM242A, FAM24B, FAM25EP, FAM27C, FAM32A, FAM3A,
FAM3C, FAM43A, FAM47E, FAM50A, FAM50B, FAM53A, FAM53B, FAM66B, FAM66C, FAM76A, FAM76B, FAM78A, FAM78B, FAM81A, FAM86B1, FAM86B2, FAM86B3P, FAM86C1P, FAM86C2P, FAM86DP, FAM86EP, FAM86FP, FAM86GP, FAM86HP, FAM86JP,
FAM86KP, FAM88B, FAM89A, FAM89B, FAM8A1, FAM91A1, FAM99B, FAM9B, FAN1, FANCA, FANCB, FANCD2, FANCE, FANCG, FANCI, FANCL, FANCM, FANK1, FANK1-AS1, FAR1, FAR2, FAR2-AS1, FAR2P2, FAR2P3, FARP1,
FARP1-AS1, FARP2, FARS2, FARS2-AS2, FARSA, FARSA-AS1, FARSB, FAS, FASN, FASTK, FASTKD1, FASTKD2, FASTKD3, FASTKD4, FASTKD5, FAT1, FAT3, FAT4, FAU, FAUP4, FAXC, FAXDC2, FBF1, FBH1, FBL,
FBLIM1, FBLL1, FBLN1, FBLN2, FBLN5, FBLN7, FBN1, FBN1-DT, FBN2, FBN3, FBRS, FBRSL1, FBXL12, FBXL13, FBXL14, FBXL15, FBXL16, FBXL17, FBXL18, FBXL19, FBXL19-AS1, FBXL2, FBXL20, FBXL22, FBXL3,
FBXL4, FBXL5, FBXL6, FBXL7, FBXL8, FBXL9P, FBXO10, FBXO11, FBXO15, FBXO16, FBXO17, FBXO2, FBXO21, FBXO22, FBXO24, FBXO25, FBXO27, FBXO28, FBXO3, FBXO30, FBXO31, FBXO32, FBXO33, FBXO34, FBXO34-AS1,
FBXO36, FBXO38, FBXO4, FBXO41, FBXO42, FBXO43, FBXO44, FBXO45, FBXO46, FBXO47, FBXO48, FBXO5, FBXO6, FBXO7, FBXO8, FBXO9, FBXW11, FBXW2, FBXW4, FBXW5, FBXW7, FBXW8, FBXW9, FCAMR, FCAR,
FCER1G, FCER2, FCF1, FCF1P4, FCGR1BP, FCGR2A, FCGR2B, FCGR3A, FCGR3B, FCGRT, FCHO1, FCHO2, FCHSD1, FCHSD2, FCMR, FCRL2, FCRL3, FCRL3-AS1, FCRL6, FCRLA, FCRLB, FCSK, FDFT1, FDPS, FDX1,
FDX2, FDXACB1, FDXR, FECH, FEM1A, FEM1B, FEM1C, FEN1, FENDRR, FER, FER1L4, FERMT1, FERMT2, FERMT3, FERRY3, FES, FEZ2, FEZF1, FFAR2, FGA, FGD1, FGD2, FGD4, FGD5-AS1, FGD6,
FGF1, FGF10, FGF11, FGF12, FGF12-AS1, FGF12-AS2, FGF13, FGF14, FGF14-AS2, FGF18, FGF19, FGF2, FGF20, FGF22, FGF5, FGF6, FGF7, FGF8, FGF9, FGFBP1, FGFBP2, FGFBP3, FGFBP3-AS1, FGFR1, FGFR1OP2,
FGFR2, FGFR3, FGFR3P6, FGFR4, FGFRL1, FGG, FGGY, FGL1, FGL2, FGR, FH, FHAD1, FHDC1, FHIP1A, FHIP1A-DT, FHIP1B, FHIP2A, FHIP2B, FHIT, FHL1, FHL1P1, FHL2, FHL3, FHOD1, FHOD3,
FIBCD1, FIBP, FICD, FIG4, FIGN, FIGNL1, FIGNL2, FILIP1, FILIP1L, FIP1L1, FIRRE, FIRRM, FIS1, FITM2, FIZ1, FJX1, FKBP10, FKBP11, FKBP14, FKBP15, FKBP1A, FKBP1B, FKBP2, FKBP3, FKBP4,
FKBP5, FKBP7, FKBP8, FKBP9, FKBPL, FKRP, FKTN, FKTN-AS1, FLAD1, FLCN, FLG-AS1, FLI1, FLII, FLJ16779, FLJ30679, FLJ33534, FLJ38576, FLJ42393, FLJ46284, FLNA, FLNB, FLNB-AS1, FLNC, FLNC-AS1, FLOT1,
FLOT2, FLRT2, FLRT2-AS1, FLRT3, FLT1, FLT1P1, FLT3LG, FLT4, FLVCR1, FLVCR1-DT, FLVCR2, FLVCR2-AS1, FLYWCH1, FLYWCH2, FMC1, FMC1-LUC7L2, FMN1, FMNL1, FMNL2, FMNL3, FMO1, FMO4, FMO5, FMOD, FMR1,
FMR1-AS1, FN1, FN3K, FN3KRP, FNBP1, FNBP1L, FNBP4, FNDC1, FNDC1-AS1, FNDC11, FNDC3A, FNDC3B, FNDC4, FNDC5, FNDC7, FNIP1, FNIP2, FNTA, FNTB, FO704657.1, FOCAD, FOCAD-AS1, FOLR1, FOLR3, FOS,
FOSB, FOSL1, FOSL2, FOSL2-AS1, FOXA1, FOXA2, FOXA3, FOXB1, FOXC1, FOXC2, FOXD1, FOXD2, FOXD2-AS1, FOXD3, FOXD3-AS1, FOXF1, FOXF2, FOXJ1, FOXJ2, FOXJ3, FOXK1, FOXK2, FOXL1, FOXL2, FOXL2NB,
FOXM1, FOXN2, FOXN3, FOXN3-AS1, FOXN4, FOXO1, FOXO1B, FOXO3, FOXO4, FOXP1, FOXP2, FOXP4, FOXP4-AS1, FOXQ1, FOXRED1, FOXRED2, FOXS1, FP325330.3, FP565171.1, FPGS, FPGT, FPGT-TNNI3K, FPR1, FPR2, FRA10AC1,
FRAS1, FRAT1, FRAT2, FREM1, FREM3, FRG1, FRG1-DT, FRG1BP, FRG1CP, FRG1HP, FRG1JP, FRK, FRMD3, FRMD4B, FRMD5, FRMD6, FRMD6-AS1, FRMD8, FRMPD1, FRMPD4, FRRS1, FRRS1L, FRS2, FRS3, FRY,
FRYL, FSAF1, FSCN1, FSCN2, FSCN3, FSD1, FSD1L, FSIP1, FSIP2, FST, FSTL1, FSTL3, FSTL4, FSTL5, FTCD, FTCDNL1, FTH1, FTH1P2, FTL, FTO, FTSJ1, FTSJ3, FTX, FUBP1, FUBP3,
FUCA1, FUCA2, FUNDC1, FUNDC2, FUOM, FURIN, FUS, FUT3, FUT4, FUT8, FUZ, FXN, FXR1, FXR2, FXYD2, FXYD5, FXYD6, FXYD6-FXYD2, FXYD7, FYB1, FYB2, FYCO1, FYN, FYRD1, FYTTD1,
FZD1, FZD10, FZD10-AS1, FZD2, FZD3, FZD4, FZD4-DT, FZD5, FZD6, FZD7, FZD8, FZD9, FZR1, G0S2, G2E3, G3BP1, G3BP2, G6PC1, G6PC3, G6PD, GAA, GAB1, GAB2, GAB3, GABARAP,
GABARAPL1, GABARAPL2, GABBR1, GABBR2, GABPA, GABPB1, GABPB2, GABRA1, GABRA5, GABRB1, GABRB3, GABRE, GABRG3, GABRQ, GABRR2, GACAT2, GACAT3, GAD1, GAD2, GADD45A, GADD45B, GADD45G, GADD45GIP1, GADL1, GAK,
GAL, GAL3ST1, GAL3ST4, GALC, GALE, GALK1, GALK2, GALM, GALNS, GALNT1, GALNT10, GALNT11, GALNT12, GALNT13, GALNT14, GALNT15, GALNT16, GALNT17, GALNT18, GALNT18-AS1, GALNT2, GALNT4, GALNT6, GALNT7, GALNT7-DT,
GALNT8, GALNT9, GALT, GAMT, GAN, GANAB, GANC, GAP43, GAPDH, GAPDHP16, GAPDHP50, GAPDHP57, GAPT, GAPVD1, GAR1, GAR1-DT, GAREM1, GAREM2, GARIN1B, GARIN4, GARIN5A, GARNL3, GARRE1, GARS1, GART,
GAS1, GAS1RR, GAS2, GAS2L1, GAS2L3, GAS5, GAS6, GAS6-DT, GAS7, GASK1B, GASK1B-AS1, GATA2, GATA3, GATA3-AS1, GATA4, GATA6, GATA6-AS1, GATAD1, GATAD2A, GATAD2B, GATB, GATC, GATD1, GATD1-DT, GATM,
GBA1, GBA1LP, GBA2, GBA3, GBE1, GBF1, GBGT1, GBP1P1, GBP2, GBP5, GBP7, GBX1, GBX2, GC, GCA, GCAT, GCAWKR, GCC1, GCC2, GCC2-AS1, GCDH, GCFC2, GCG, GCGR, GCH1,
GCHFR, GCK, GCLC, GCLM, GCM2, GCN1, GCNT1, GCNT2, GCNT3, GCOM1, GCSAML, GCSH, GCSHP2, GCSIR, GDA, GDAP1, GDAP1L1, GDAP2, GDE1, GDF10, GDF11, GDF15, GDF5, GDF6, GDF7,
GDF9, GDI1, GDI2, GDNF, GDPD1, GDPD2, GDPD3, GDPD4, GDPD5, GDPGP1, GEM, GEMIN2, GEMIN4, GEMIN5, GEMIN6, GEMIN7, GEMIN8, GEN1, GET1, GET3, GET4, GFAP, GFER, GFI1, GFI1B,
GFM1, GFM2, GFOD1, GFOD2, GFOD3P, GFPT1, GFPT2, GFRA1, GFRA2, GFRA3, GFUS, GFY, GGA1, GGA2, GGA3, GGACT, GGCT, GGCTP1, GGCX, GGH, GGN, GGNBP2, GGPS1, GGT1, GGT5,
GGT6, GGT7, GGTA1, GH1, GH2, GHDC, GHET1, GHITM, GHR, GHRHR, GHRL, GHRLOS, GID4, GID8, GIGYF1, GIGYF2, GIHCG, GIMAP2, GIMAP4, GIMAP5, GIMAP8, GIN1, GINM1, GINS1, GINS2,
GINS3, GINS4, GIPC1, GIPC2, GIPR, GIRGL, GIT1, GIT2, GJA1, GJB3, GJB6, GJC1, GJC3, GJD3, GK, GK5, GKAP1, GLA, GLB1, GLB1L, GLB1L2, GLB1L3, GLCCI1, GLCE, GLDC,
GLDN, GLE1, GLG1, GLI1, GLI2, GLI3, GLI4, GLIPR1L1, GLIPR1L2, GLIPR2, GLIS2, GLIS2-AS1, GLIS3, GLMN, GLMP, GLO1, GLOD4, GLOD5, GLP2R, GLRA1, GLRA2, GLRA3, GLRB, GLRX, GLRX2,
GLRX3, GLRX5, GLS, GLT1D1, GLT8D1, GLT8D2, GLTC1, GLTP, GLTPD2, GLUD1, GLUD1P2, GLUD1P3, GLUD2, GLUL, GLYATL1, GLYATL1-AS1, GLYATL2, GLYCTK, GLYR1, GM2A, GMCL1, GMDS, GMDS-DT, GMEB1, GMEB2,
GMFB, GMFG, GMIP, GMNC, GMNN, GMPPA, GMPPB, GMPR2, GMPS, GMPSP1, GNA11, GNA12, GNA13, GNA14-AS1, GNA15, GNA15-DT, GNAI1, GNAI2, GNAI3, GNAL, GNAO1, GNAO1-DT, GNAQ, GNAS, GNAT1,
GNAT2, GNAZ, GNB1, GNB1-DT, GNB1L, GNB2, GNB4, GNB5, GNE, GNG11, GNG12, GNG12-AS1, GNG2, GNG4, GNG5, GNG5B, GNG7, GNL1, GNL2, GNL3, GNL3L, GNMT, GNPAT, GNPDA1, GNPDA2,
GNPNAT1, GNPTAB, GNPTG, GNRH1, GNRHR2, GNS, GOLGA1, GOLGA2, GOLGA3, GOLGA4, GOLGA4-AS1, GOLGA5, GOLGA6A, GOLGA7, GOLGA7B, GOLGA7B-DT, GOLGA8A, GOLGA8B, GOLGB1, GOLIM4, GOLM1, GOLM2, GOLPH3, GOLPH3L, GOLT1A,
GOLT1B, GON4L, GON7, GOPC, GORAB, GORAB-AS1, GORASP1, GORASP2, GOSR1, GOSR2, GOT1, GOT1-DT, GOT2, GOT2P3, GP1BA, GP1BB, GP2, GP5, GPAA1, GPALPP1, GPAM, GPANK1, GPAT3, GPAT4, GPATCH11,
GPATCH2, GPATCH2L, GPATCH3, GPATCH4, GPATCH8, GPBAR1, GPBP1, GPBP1L1, GPC1, GPC1-AS1, GPC2, GPC4, GPC5, GPC6, GPCPD1, GPD1L, GPD2, GPER1, GPHA2, GPHN, GPHRA, GPHRB, GPI, GPIHBP1, GPKOW,
GPLD1, GPM6A, GPM6B, GPN1, GPN2, GPN3, GPNMB, GPR101, GPR107, GPR108, GPR132, GPR137, GPR137B, GPR137C, GPR139, GPR141, GPR143, GPR146, GPR149, GPR155, GPR156, GPR157, GPR158, GPR158-AS1, GPR160,
GPR161, GPR162, GPR166P, GPR17, GPR176, GPR176-DT, GPR180, GPR19, GPR20, GPR27, GPR3, GPR35, GPR37, GPR37L1, GPR39, GPR4, GPR6, GPR63, GPR65, GPR68, GPR84, GPR85, GPRASP1, GPRASP3, GPRC5A,
GPRC5B, GPRC5C, GPRC5D-AS1, GPRIN1, GPRIN2, GPS1, GPS2, GPSM1, GPSM2, GPSM3, GPT, GPT2, GPX1, GPX2, GPX3, GPX4, GPX7, GPX8, GRAMD1A, GRAMD1B, GRAMD1C, GRAMD2A, GRAMD2B, GRAMD4, GRAP2,
GRASLND, GRB10, GRB14, GRB2, GRB7, GREB1, GREB1L, GREB1L-AS1, GREB1L-DT, GREM1, GREM1-AS1, GRHL1, GRHL2, GRHL3, GRHPR, GRIA2, GRIA3, GRIA4, GRID1, GRID1-AS2, GRID2, GRID2IP, GRIFIN, GRIK1-AS3, GRIK3,
GRIK4, GRIN2A, GRIN2B, GRIN2C, GRIN3A, GRIN3B, GRINA, GRIP1, GRIP2, GRIPAP1, GRK1, GRK2, GRK3, GRK3-AS1, GRK4, GRK5, GRK6, GRM1, GRM2, GRM4, GRM5, GRM7-AS3, GRM8, GRN, GRPEL1,
GRPEL2, GRPR, GRSF1, GRTP1, GRWD1, GS1-278J22.2, GS1-279B7.1, GSAP, GSC2, GSDMA, GSDMB, GSDMC, GSDMD, GSDME, GSE1, GSEC, GSG1, GSG1L, GSK3A, GSK3B, GSK3B-DT, GSKIP, GSN, GSN-AS1, GSPT1,
GSPT2, GSR, GSS, GSTA1, GSTA2, GSTA3, GSTA4, GSTA5, GSTCD, GSTK1, GSTM1, GSTM2, GSTM3, GSTM4, GSTO1, GSTO2, GSTO3P, GSTP1, GSTZ1, GSX1, GSX2, GTF2A1, GTF2A1-AS1, GTF2A2, GTF2B,
GTF2E1, GTF2E2, GTF2F1, GTF2F2, GTF2H1, GTF2H2C, GTF2H3, GTF2H4, GTF2H5, GTF2I, GTF2I-AS1, GTF2IP12, GTF2IP4, GTF2IRD1, GTF2IRD1P1, GTF2IRD2, GTF2IRD2B, GTF3A, GTF3C1, GTF3C2, GTF3C2-AS1, GTF3C2-AS2, GTF3C3, GTF3C4, GTF3C5,
GTF3C6, GTPBP1, GTPBP2, GTPBP3, GTPBP4, GTPBP6, GTPBP8, GTSE1, GTSE1-DT, GUCA2A, GUCD1, GUCY1A2, GUCY1B1, GUCY1B2, GUCY2C, GUF1, GUK1, GULP1, GUSB, GUSBP1, GUSBP11, GUSBP2, GUSBP5, GVQW3, GXYLT1,
GXYLT2, GYG1, GYG2, GYPC, GYS1, GZF1, H1-0, H1-10, H1-2, H1-4, H1-9P, H2AC10P, H2AC11, H2AC12, H2AC13, H2AC15, H2AC16, H2AC17, H2AC20, H2AC21, H2AC25, H2AC4, H2AC6, H2AC7, H2AC8,
H2AJ, H2AL3, H2AX, H2AZ1, H2AZ2, H2AZ2-DT, H2BC10, H2BC11, H2BC12, H2BC13, H2BC14, H2BC15, H2BC16P, H2BC17, H2BC18, H2BC20P, H2BC21, H2BC26, H2BC3, H2BC4, H2BC5, H2BC6, H2BC7, H2BC8, H2BC9,
H3-3A, H3-3B, H3C10, H3C11, H3C12, H3C13, H3C4, H3C5P, H3C6, H3C7, H3C8, H3C9P, H3P1, H3P11, H3P15, H3P18, H3P20, H3P31, H3P32, H3P36, H3P41, H3P42, H3P43, H3P7, H3P9,
H4C1, H4C11, H4C12, H4C13, H4C16, H4C2, H4C3, H4C4, H4C5, H4C8, H6PD, HAAO, HABP2, HABP4, HACD1, HACD2, HACD3, HACD4, HACE1, HACL1, HACL2, HADH, HADHA, HADHB, HAGH,
HAGHL, HAGLR, HAL, HAND1, HAND2, HAO2, HAPLN1, HAPLN2, HAPLN3, HAPSTR1, HAPSTR2, HARBI1, HARS1, HARS2, HAS1, HAS2, HAS2-AS1, HAS3, HASPIN, HAT1, HAUS2, HAUS3, HAUS4, HAUS5, HAUS5-DT,
HAUS6, HAUS7, HAUS8, HAVCR1, HAVCR2, HAX1, HBEGF, HBP1, HBQ1, HBS1L, HCAR1, HCAR2, HCAR3, HCCAT5, HCCS, HCCS-DT, HCFC1, HCFC1R1, HCFC2, HCG11, HCG15, HCG18, HCG20, HCG25, HCG27,
HCG9, HCK, HCLS1, HCN1, HCN2, HCN3, HCP5, HCRTR1, HCST, HDAC1, HDAC10, HDAC11, HDAC11-AS1, HDAC2, HDAC3, HDAC4, HDAC4-AS1, HDAC5, HDAC6, HDAC7, HDAC8, HDAC9, HDDC3, HDGF, HDGFL2,
HDGFL3, HDHD2, HDHD3, HDHD5, HDHD5-AS1, HDIP1, HDLBP, HEATR1, HEATR3, HEATR4, HEATR5A, HEATR5A-DT, HEATR5B, HEATR6, HEBP1, HEBP2, HEBP2P1, HECA, HECTD1, HECTD2, HECTD3, HECTD4, HECW1, HECW2, HECW2-AS1,
HEG1, HEIH, HELB, HELLS, HELQ, HELT, HELZ, HELZ2, HEMGN, HEMK1, HEMK2, HENMT1, HEPACAM2, HEPH, HERC1, HERC2P2, HERC2P9, HERC3, HERC4, HERC5, HERC6, HERPUD1, HERPUD2, HERPUD2-AS1, HES1,
HES4, HES5, HES6, HES7, HESX1, HEXA, HEXA-AS1, HEXB, HEXD, HEXIM1, HEXIM2, HEXIM2-AS2, HEY1, HEY2, HEY2-AS1, HEYL, HFM1, HGD, HGF, HGFAC, HGH1, HGS, HGSNAT, HHAT, HHATL,
HHEX, HHIP, HHIP-AS1, HIBADH, HIBCH, HIC1, HID1, HIF1A, HIF1A-AS3, HIF1AN, HIF3A, HIGD1A, HIGD1B, HIGD1C, HIGD2A, HIGD2B, HIKESHI, HILPDA, HILPDA-AS1, HINFP, HINT1, HINT2, HINT3, HIP1, HIP1R,
HIPK1, HIPK1-AS1, HIPK2, HIPK3, HIRA, HIRIP3, HIST1H3B, HIST2H2AA3, HIST2H2AA4, HIVEP1, HIVEP2, HIVEP3, HJV, HK1, HK2, HK2-DT, HK3, HLA-C, HLA-DMA, HLA-DMB, HLA-DOA, HLA-DQB1, HLA-DRB6, HLA-E, HLA-F,
HLA-F-AS1, HLA-J, HLA-Z, HLCS, HLCS-AS1, HLF, HLTF, HLTF-AS1, HLX, HLX-AS1, HM13, HM13-AS1, HM13-IT1, HMBOX1, HMBS, HMCES, HMCN1, HMG20A, HMG20B, HMGA1, HMGA2, HMGA2-AS1, HMGB1, HMGB1P31, HMGB1P35,
HMGB1P36, HMGB2, HMGB3, HMGB3P22, HMGB3P3, HMGCL, HMGCLL1, HMGCR, HMGCS1, HMGN1, HMGN1P12, HMGN1P16, HMGN1P19, HMGN1P33, HMGN1P6, HMGN2, HMGN3, HMGN3-AS1, HMGN4, HMGN5, HMGXB3, HMGXB4, HMMR, HMOX1, HMOX2,
HMSD, HMX2, HMX3, HNF1A, HNF1A-AS1, HNF1B, HNF4A, HNF4A-AS1, HNF4G, HNMT, HNRNPA0, HNRNPA1, HNRNPA1P70, HNRNPA2B1, HNRNPA3, HNRNPA3P14, HNRNPAB, HNRNPC, HNRNPD, HNRNPDL, HNRNPF, HNRNPH1, HNRNPH1P1, HNRNPH2, HNRNPH3,
HNRNPK, HNRNPL, HNRNPLL, HNRNPM, HNRNPR, HNRNPU, HNRNPUL1, HNRNPUL2, HNRNPUL2-BSCL2, HOGA1, HOMER1, HOMER2, HOMER3, HOMEZ, HOOK2, HOOK3, HOTAIR, HOTAIRM1, HOXA-AS3, HOXA1, HOXA10, HOXA10-AS, HOXA10-HOXA9, HOXA11-AS, HOXA13,
HOXA2, HOXA3, HOXA4, HOXA5, HOXA6, HOXA9, HOXB-AS1, HOXB-AS3, HOXB2, HOXB3, HOXB5, HOXB6, HOXB7, HOXC-AS1, HOXC-AS2, HOXC10, HOXC11, HOXC13, HOXC13-AS, HOXC4, HOXC5, HOXC6, HOXC8, HOXC9, HOXD1,
HOXD10, HOXD11, HOXD13, HOXD3, HOXD8, HOXD9, HP1BP3, HPCA, HPCAL1, HPCAL4, HPD, HPDL, HPF1, HPGD, HPN, HPR, HPRT1, HPS1, HPS3, HPS4, HPS5, HPS6, HPSE, HPX, HR,
HRAS, HRCT1, HRH1, HRH2, HRH3, HRK, HROB, HS1BP3, HS2ST1, HS3ST1, HS3ST2, HS3ST3A1, HS3ST3B1, HS3ST4, HS3ST5, HS6ST1, hsa-mir-423, HSBP1, HSBP1L1, HSCB, HSD11B1-AS1, HSD11B1L, HSD11B2, HSD17B1, HSD17B1-AS1,
HSD17B10, HSD17B11, HSD17B12, HSD17B14, HSD17B1P1, HSD17B3, HSD17B3-AS1, HSD17B4, HSD17B6, HSD17B7, HSD17B7P2, HSD17B8, HSD3B7, HSD52, HSDL1, HSDL2, HSF1, HSF2, HSF2BP, HSF4, HSH2D, HSP90AA1, HSP90AB1, HSP90B1, HSPA12A,
HSPA13, HSPA14, HSPA1A, HSPA1B, HSPA1L, HSPA2, HSPA2-AS1, HSPA4, HSPA4L, HSPA5, HSPA5-DT, HSPA6, HSPA8, HSPA9, HSPB1, HSPB2, HSPB2-C11orf52, HSPB3, HSPB6, HSPB7, HSPB8, HSPB9, HSPBAP1, HSPBP1, HSPD1,
HSPE1, HSPE1-MOB4, HSPG2, HSPH1, HTATIP2, HTATSF1, HTD2, HTR1A, HTR1D, HTR1E, HTR3A, HTR3D, HTR3E-AS1, HTR5A, HTR5A-AS1, HTR7, HTR7P1, HTRA2, HTT, HTT-AS, HUNK, HUS1, HUWE1, HVCN1, HYAL2,
HYAL3, HYCC1, HYCC2, HYDIN, HYI, HYI-AS1, HYKK, HYLS1, HYMAI, HYOU1, HYPK, IAH1, IARS1, IARS2, IARS2P1, IBA57, IBA57-DT, IBTK, ICA1, ICA1L, ICAM1, ICAM2, ICAM3, ICAM4, ICAM4-AS1,
ICAM5, ICE1, ICE2, ICMT, ICMT-DT, ID1, ID2, ID2-AS1, ID3, ID4, IDE, IDH1, IDH1-AS1, IDH2, IDH3A, IDH3B, IDH3G, IDI1, IDNK, IDS, IDUA, IER2, IER3, IER3IP1, IER5,
IER5L, IFFO1, IFFO2, IFI16, IFI27L1, IFI27L2, IFI30, IFI35, IFI44L, IFI6, IFIH1, IFIT1, IFIT2, IFIT3, IFIT5, IFITM1, IFITM10, IFITM2, IFITM3, IFITM3P2, IFITM5, IFNA1, IFNA2, IFNA20P, IFNA6,
IFNA8, IFNAR1, IFNAR2, IFNB1, IFNGR1, IFNGR2, IFNL4P1, IFNLR1, IFNWP19, IFRD1, IFRD2, IFT122, IFT140, IFT172, IFT20, IFT22, IFT25, IFT27, IFT38, IFT43, IFT46, IFT52, IFT54, IFT56, IFT57,
IFT70A, IFT70B, IFT74, IFT80, IFT81, IFT88, IFTAP, IGBP1, IGDCC4, IGF1, IGF1R, IGF2, IGF2-AS, IGF2BP1, IGF2BP2, IGF2BP2-AS1, IGF2BP3, IGF2R, IGFBP3, IGFBP4, IGFBP5, IGFBP7, IGFBP7-AS1, IGFBPL1, IGFL2,
IGFL2-AS1, IGFL4, IGFLR1, IGHMBP2, IGHV1-24, IGHV1-3, IGHV1-45, IGHV1OR21-1, IGHV3-57, IGHV3-64, IGHV7-27, IGHV7-34-1, IGHV7-81, IGHVII-60-1, IGKV6-21, IGKV6D-21, IGKV6D-41, IGLCOR22-2, IGLJ5, IGLV1-36, IGLV1-40, IGLV1-41, IGLV1-44, IGLV1-47, IGLV1-51,
IGLV10-54, IGLV11-55, IGLV2-23, IGLV2-33, IGLV3-19, IGLV3-21, IGLV3-22, IGLV3-32, IGLV4-3, IGLV4-69, IGLV6-57, IGLV7-46, IGLV9-49, IGLVI-68, IGLVI-70, IGLVV-66, IGSF1, IGSF10, IGSF11, IGSF21, IGSF23, IGSF3, IGSF6, IGSF8, IGSF9,
IK, IKBIP, IKBKB, IKBKB-DT, IKBKE, IKBKG, IKZF1, IKZF2, IKZF3, IKZF4, IKZF5, IL10RA, IL10RB, IL11, IL11RA, IL12A, IL12A-AS1, IL12B, IL12RB1, IL13, IL13RA1, IL13RA2, IL15, IL15RA, IL16,
IL17B, IL17C, IL17D, IL17F, IL17RA, IL17RB, IL17RC, IL17RD, IL17RE, IL17REL, IL18, IL18R1, IL18RAP, IL19, IL1A, IL1B, IL1R1, IL1R2, IL1RAP, IL1RAPL1, IL1RAPL2, IL1RN, IL20, IL20RA, IL20RB,
IL22RA2, IL23A, IL23R, IL27RA, IL2RG, IL31RA, IL32, IL34, IL3RA, IL4I1, IL4R, IL5, IL5RA, IL6, IL6-AS1, IL6R, IL6RP1, IL6ST, IL6ST-DT, IL7R, IL9, ILDR2, ILF2, ILF3, ILF3-DT,
ILK, ILKAP, ILRUN, ILRUN-AS1, IMMP1L, IMMP1LP3, IMMP2L, IMMT, IMP3, IMP4, IMPA1, IMPA2, IMPACT, IMPDH1, IMPDH2, IMPG1, INAFM1, INAFM2, INAVA, INCA1, INCENP, INE1, INF2, ING1, ING2,
ING2-DT, ING3, ING4, ING5, INGX, INHA, INHBA, INHBA-AS1, INHBB, INHBE, INIP, INKA1, INKA2, INKA2-AS1, INMT, INMT-MINDY4, INO80, INO80B, INO80B-WBP1, INO80C, INO80E, INPP1, INPP4A, INPP4B, INPP5A,
INPP5B, INPP5D, INPP5E, INPP5F, INPP5J, INPP5K, INPPL1, INSC, INSIG1, INSIG1-DT, INSIG2, INSL4, INSL6, INSM1, INSM2, INSR, INSRR, INSYN1, INSYN2A, INSYN2B, INTS1, INTS10, INTS11, INTS12, INTS13,
INTS14, INTS15, INTS2, INTS3, INTS4, INTS5, INTS6, INTS6-AS1, INTS6L, INTS6L-AS1, INTS7, INTS8, INTS9, INTU, INVS, IP6K1, IP6K2, IPCEF1, IPMK, IPO11, IPO13, IPO4, IPO5, IPO7, IPO8,
IPO9, IPO9-AS1, IPPK, IQANK1, IQCB1, IQCC, IQCE, IQCH, IQCH-AS1, IQCK, IQCM, IQCN, IQGAP1, IQGAP2, IQGAP3, IQSEC1, IQSEC2, IQSEC3, IQSEC3-AS3, IQSEC3P3, IQUB, IRAG1, IRAG1-AS1, IRAG2, IRAK1,
IRAK2, IRAK3, IRAK4, IREB2, IRF1, IRF2, IRF2-DT, IRF2BP1, IRF2BP2, IRF2BPL, IRF3, IRF4, IRF5, IRF6, IRF7, IRF9, IRGC, IRGQ, IRS1, IRS2, IRX3, IRX4, IRX4-DT, IRX5, IRX6,
ISCA1, ISCA2, ISCU, ISG15, ISG20, ISG20L2, ISL1, ISL1-DT, ISL2, ISLR, ISLR2, ISM1, ISM2, ISOC1, ISOC2, IST1, ISY1, ISY1-RAB43, ISYNA1, ITCH, ITFG1, ITFG2, ITFG2-AS1, ITGA1, ITGA10,
ITGA11, ITGA2, ITGA2-AS1, ITGA2B, ITGA3, ITGA4, ITGA5, ITGA6, ITGA7, ITGA8, ITGA9, ITGA9-AS1, ITGAE, ITGAL, ITGAM, ITGAV, ITGAX, ITGB1, ITGB1-DT, ITGB1BP1, ITGB2, ITGB2-AS1, ITGB3, ITGB3BP, ITGB4,
ITGB5, ITGB6, ITGB7, ITGB8, ITGB8-AS1, ITGBL1, ITIH4, ITIH5, ITK, ITLN2, ITM2B, ITM2C, ITPA, ITPK1, ITPKA, ITPKB, ITPKB-IT1, ITPKC, ITPR1, ITPR1-DT, ITPR2, ITPR3, ITPRID2, ITPRIP, ITPRIPL2,
ITSN1, ITSN2, IVD, IVNS1ABP, IWS1, IZUMO1, IZUMO4, JADE1, JADE2, JADE3, JAG1, JAG2, JAGN1, JAK1, JAK2, JAK3, JAKMIP2, JAKMIP2-AS1, JAML, JARID2, JARID2-AS1, JAZF1, JCAD, JDP2, JKAMP,
JMJD1C, JMJD1C-AS1, JMJD4, JMJD6, JMJD7, JMJD7-PLA2G4B, JMJD8, JMY, JOSD1, JOSD2, JPH1, JPH2, JPH3, JPT1, JPT2, JPX, JRK, JRKL, JSRP1, JTB, JTB-DT, JUN, JUNB, JUND, JUP,
KALRN, KANK1, KANK2, KANK3, KANK4, KANSL1, KANSL1-AS1, KANSL1L, KANSL2, KANSL3, KANTR, KARS1, KAT14, KAT2A, KAT2B, KAT5, KAT6A, KAT6B, KAT7, KAT8, KATNA1, KATNAL1, KATNAL2, KATNB1, KATNBL1,
KATNIP, KAZALD1, KAZALD1-DT, KBTBD11, KBTBD11-AS1, KBTBD11-OT1, KBTBD12, KBTBD2, KBTBD3, KBTBD4, KBTBD6, KBTBD6-DT, KBTBD7, KBTBD8, KCMF1, KCNA2, KCNAB1, KCNAB2, KCNB1, KCNC1, KCNC2, KCNC3, KCNC4, KCNC4-DT, KCND1

Factor: SMC3 (structural maintenance of chromosomes 3)
